Organism: Rattus norvegicus
Source: miEAA, GO Annotations indirect mature

microRNAs (1):
- rno-miR-129-5p

microRNA set: type B pancreatic cell development (GO:0003323)
